DECAMETHONIUM BROMIDE
Homo sapiens, DSigDB

Evidence: approved drug, PubChem bioassay activity

Targets (5):
- CHRNE (cholinergic receptor nicotinic epsilon subunit)
- CHRNA1 (cholinergic receptor nicotinic alpha 1 subunit)
- CHRNB1 (cholinergic receptor nicotinic beta 1 subunit)
- CHRNG (cholinergic receptor nicotinic gamma subunit)
- CHRND (cholinergic receptor nicotinic delta subunit)
